# abnormal extraembryonic ectoderm morphology

Organism: Mus musculus (genes given as human orthologs)
Source: Harmonizome dataset MPO Gene-Phenotype Associations
Set type: phenotype
Association: gene-phenotype associations from phenotyping studies of knockout mice
Measurement: association by various assays depending on phenotype

any structural anomaly of the layer of the ectoderm of the extraembryonic tissue (Mammalian Phenotype Ontology, MP_0010736)

Genes (20):
ACVR1B ARC ATAD3A BMP5 CUL3 DAG1 ELF5 MAPK1 NANOG NBN NF2 NODAL POFUT2 POU2F1 PPP1R8 SMAD1 SMAD2 TFAP2C TRIM33 XIST

Link: http://www.informatics.jax.org/searches/Phat.cgi?id=MP:0010736
